GeneRIF Biological Term Annotations
Organism: Homo sapiens
Source: Harmonizome
Statements describing functions of genes distilled from biomedical publications

## intravenously
Genes: APOA5, NOCT, CXADR

## upainduced
Genes: PLAU, PLAUR, PRKCD, PRKCE, RHOA

## dysbalance
Genes: EDN1, OPRM1

## aurkahdac6dependent
Genes: AURKA, HDAC6, NEDD9

## c85t
Genes: MLH3, MSH5

## ghrmediated
Genes: GH1, GHR

## chsp90
Genes: HSP90AA1, TOMM70

## tnfalphail2
Genes: IL2, TNF

## boxindependent
Genes: ESR1, MED14

## clec4e
Genes: CLEC4E, DNASE1

## pde4d6
Genes: PDE4B, PDE4D

## cebpab
Genes: CEBPA, CEBPB, PPARG, RETN

## tnfr1dependent
Genes: DAPK1, IL17A, IL32, TNF, TNFRSF1A, TNFRSF1B

## capaf1
Genes: APAF1, CYCS, DIABLO, MTCH1

## bel1
Genes: KPNA1, KPNA6, KPNA7

## gipc2
GIPC PDZ domain containing family, member 2.  (NCBI Entrez Gene Database, 54810)
Genes: GIPC2, GIPC3

## cbap
Genes: TMEM102, ZAP70

## parp1but
Genes: PARP1, PARP2

## relaxations
Genes: CNR1, CNR2, GRM5, NOS3, PTGER4, TACR1

## w6unsaturated
Genes: ABCA1, ABCG1

## tregcelllike
Genes: CD4, ENTPD1, IL2RA, TNFRSF4

## pjnk2
Genes: DDIT3, TNFRSF10B

## pt383fsx
Genes: CNGA3, CNGB3, GNAT2, PDE6C

## immunoendocrine
Genes: CD276, IFNG, TLR4

## peptidome
Genes: ERAP1, PF4, QSOX1, THOP1

## psoriatics
Genes: HLA-C, IL17A, IL22, PSORS1C2

## cmetoverexpressing
Genes: HGF, MET, MIR206

## mek1erk12
Genes: CASR, CCKBR, EGR1, MAP2K1, MAPK1, WNK2

## rs1799732
Genes: COMT, DDC, DRD2, DRD4

## dualv
Genes: CENPS, FANCM, STRA13

